# TG(14:0/22:4(7Z,10Z,13Z,16Z)/22:5(7Z,10Z,13Z,16Z,19Z))

Organism: Homo sapiens
Source: Harmonizome dataset HMDB Metabolites of Enzymes
Set type: metabolite
Association: protein-metabolite associations by manual literature curation
Measurement: association by literature curation

Genes (34):
APOA1 APOA4 APOA5 APOB APOC3 APOE CD36 CEL CES1 CETP CPT1A CPT1B CPT2 DGAT1 DGAT2 LIPA LIPC LIPE LIPF LIPG LPL MGLL MOGAT1 MOGAT2 MOGAT3
MTTP P4HB PLB1 PNLIP PNLIPRP1 PNLIPRP2 PNPLA3 PNPLA4 SLC27A1

Link: http://www.hmdb.ca/metabolites/HMDB42718
